# B cell, Thymus

Organism: Mus musculus
Source: CellMarker 2.0
Tissue: Thymus
Condition: normal

Marker genes (3):
- Cd19 (CD19 antigen): review (PMID 34599177)
- Cd9 (CD9 antigen): review (PMID 34599177)
- Spn (sialophorin): review (PMID 34599177)

Cell Ontology: CL:0000236
Papers: Intrathymic differentiation of natural antibody-producing plasma cells in human neonates. Nature communications 2021 (PMID 34599177)
